ubiquitin-like protein conjugating enzyme binding
Homo sapiens, Gene Ontology annotations

Binding to a ubiquitin-like protein conjugating enzyme such as ubiquitin conjugating enzyme.

Identifier: GO:0044390
Synonyms: E2 protein ligase binding; small protein conjugating enzyme binding
Parent terms: is a enzyme binding
Child terms with annotated genes: ubiquitin conjugating enzyme binding (26)
Aspect: molecular function
Evidence codes: IPI physical interaction

Genes annotated directly (6):
- PARK7 (Parkinsonism associated deglycase): enables, IPI with UBE2I PMID:15983381
- RNF185 (ring finger protein 185): enables, IPI with UBE2J2 PMID:24019521; IPI with UBE2J1 PMID:24019521
- RPS3 (ribosomal protein S3): enables, IPI with UBE2I PMID:21968017
- TCERG1 (transcription elongation regulator 1): enables, IPI with UBE2I PMID:20215116
- UBA2 (ubiquitin like modifier activating enzyme 2): enables, IPI with UBE2I PMID:15660128
- UBE3D (ubiquitin protein ligase E3D): enables, IPI with UBE2C PMID:15749827

Further genes annotated to more specific terms (25):
ANKIB1, ARIH1, ARIH2, AUP1, FOXL2, GRIK2, MARCHF6, MARCHF7, PPARA, PRKN, RNF125, RNF14, RNF144A, RNF144B, RNF180, RNF19A, RNF19B, RNF217, SIAH1, SIAH2, SIAH3, TOLLIP, TRAF6, TRIM72, ZMYM2
